GO term: synaptonemal complex
Species: Macaca mulatta
Database: Gene Ontology annotations
Description: A proteinaceous scaffold found between homologous chromosomes during meiosis. It consists of 2 lateral elements and a central element, all running parallel to each other. Transverse filaments connect the lateral elements to the central element.
Identifier: GO:0000795
Parent terms: is a synaptonemal structure
Child terms with annotated genes: lateral element (13); central element (6); transverse filament (2)
Aspect: cellular component
Evidence codes: IBA biological aspect of ancestor; IEA electronic annotation

Genes annotated directly (5):
- A0A5F7ZRD9: is active in, IBA
- CCNB1IP1 (cyclin B1 interacting protein 1): colocalizes with, IBA; IEA | located in, IEA
- FAM9B (family with sequence similarity 9 member B): is active in, IBA
- FAM9C (family with sequence similarity 9 member C): is active in, IBA
- TEX11 (testis expressed 11): colocalizes with, IEA

Genes annotated directly: is active in, IBA | located in, IEA (8):
LOC703593, SYCP3, SYCE1, RNF212B, RNF212, SYCE1L, HORMAD2, HORMAD1

Genes annotated directly: located in, IEA (12):
MSH4 TEX12 PLK1 REC8 MLH1 SYCP1 STAG3 FKBP6 SYN1 SMC1B WAPL SYCP2

Further genes annotated to more specific terms (12):
KASH5, FARSA, BRCA1, MEI4, RAD21L1, SMC3, BLM, SYCE3, BRCA2, RAD51, C7H14orf39, SYCP2L
